Familial Alzheimer Disease (FAD)
Homo sapiens, Enrichr library DisGeNET

Set type: genes associated with a disease
Resource: https://www.disgenet.org

Genes (187):
A2M, ABCA7, ABI3, ACE, ACHE, ADAM10, ADI1, AKT1, ALG3, AMFR, APBB1, APBB2, APLP1, APOE, APP, ARC, ATP5F1A, BACE1, BAX, BCHE, BCL2, BDNF, BIN1, BLMH, BRCA2,
C9orf72, CALM1, CAMK4, CASP1, CASP3, CASP6, CAT, CCL2, CCND1, CD2AP, CD33, CD99, CHRNA7, CHRNB2, CLU, CR1, CREB1, CRH, CRISPLD2, CSF2, CST3, CTSB, CTSD, CYP2B6, CYP2D6,
CYP46A1, DDIT3, DDR1, DHCR24, DHFR, DLG4, DLX4, DNLZ, DOCK3, DPYSL2, EIF2AK3, EIF2B2, EIF2S1, ENO1, ENO2, EPHA1, ESCO1, ESR1, F2, FANCD2, FGF2, FLAD1, FOS, G6PD, GAPDHS,
GFAP, GSK3B, HFE, HLA-DRB5, HMOX1, HPRT1, IDE, IGF1, IGF1R, IGF2, IGF2R, IL1A, IL1B, INS, INSR, ITPR1, ITPR2, ITPR3, KCNIP3, KNG1, LAMC2, LEP, MAOB, MAP1LC3B, MAPT,
MED1, MEF2A, MIR137, MIR146A, MME, MMUT, MPO, MS4A4A, MT-CO2, MTHFD1, MTHFR, NCAM1, NCSTN, NEFL, NFIA, NFIB, NFIC, NFIX, NGF, NLRP3, NOS3, NOTCH1, NPY, NRXN3, OGDH,
PAXIP1, PCDH11X, PEBP1, PICALM, PIK3CA, PIK3CB, PIK3CD, PIK3CG, PKD1, PLAU, PLCG2, PPARG, PPBP, PRNP, PRRT2, PSEN1, PSEN2, PSENEN, PTGS2, PTK2B, PTS, PYCARD, PYCR1, PYY, RABGEF1,
RAP1A, RELN, RNPS1, RNR2, SERPINA3, SLC2A4, SLC30A4, SLC30A6, SMAD4, SNCA, SNCG, SOD1, SOD2, SORL1, SPPL2B, SPRR2A, STS, SUCLA2, TAS2R62P, TAS2R64P, TERF2IP, TF, TFAM, TFF1, TG,
TMED10, TNF, TOMM40, TP53, TPI1, TPP1, TREM2, TRPM7, UBQLN1, VEGFA, VIM, VSNL1
